Urogymnus polylepis: curated Gene Ontology annotations
Source: UniProt-GOA
Evidence codes: ISS sequence or structural similarity

mitochondrial inner membrane (cellular component, GO:0005743)
- mt-cyb (Cytochrome b): located in, ISS
